500 genes down-regulated by SARS-CoV-2 in human NHBE cells from GSE147507
Homo sapiens, Enrichr library COVID-19 Related Gene Sets 2021

Study: GSE147507
Set type: gene sets from coronavirus studies: infection signatures, host interactors and screen hits
Resource: https://maayanlab.cloud/covid19/

Genes (470):
CERS6, EPHA4, LYPLAL1, ADAM32, ACVR1, STRBP, SSX2IP, ZCCHC10, FAM13C, FNIP1, SLC44A5, SLC15A2, CREBRF, WLS, KRT15, ZNF397, ARHGAP29, UBN2, PXMP4, MBOAT1, TLK1, TUSC3, VAV3, LXN, SENP8,
SLC7A8, MCM4, EEA1, CCDC138, HMGN5, LIMCH1, CD86, EPS8, PRPS2, MAN1A2, CLCA2, FAT2, ACER2, MAN1C1, GNS, APPBP2, KLHL4, CPE, LGI3, AQP3, CRNKL1, HFE, CTDSPL, CCND2, PALMD,
SATB1, MAMDC2, LMBRD2, MEF2A, CDH10, ANAPC13, CALML3, MANEA, LGALS8, FMO5, GPNMB, BACE1, ITGA4, SLC35D1, BCL2L11, PRCP, DENND4C, DSG2, ABHD2, ANKRD50, HIPK2, SEL1L, SKA2, ENPP5, APOBEC3C,
SLITRK6, KRT6C, SCNN1B, DYNLT3, EXPH5, TIMP3, F2R, EPGN, PROS1, CEP44, DSC2, ADAM23, PDCD4, DLG2, DST, ZXDA, DCAF17, SSBP2, MME, DCUN1D1, GNA13, PRR15, ANKH, TNNI2, DEK,
PCDH7, ANKAR, AGPAT5, CPT1A, LRP11, FLRT2, CCDC121, PPP1CC, RHOB, SERPINB13, TFCP2L1, FAM110C, STON2, NID1, OSBPL6, PRODH, MAP3K2, TMEM135, ANKRD12, PPARGC1A, ZNF579, LMNB1, PCM1, PHIP, NT5DC3,
ATOSA, ABLIM1, KITLG, UBA5, ZNF468, PTEN, KLHDC8B, TBC1D8, HLCS, TCF4, ZNF268, GCLC, CHKA, PER3, PIK3R3, AAK1, MYSM1, PRSS23, SMPDL3A, SLAMF7, PTPRZ1, RANBP6, PTPN4, OLFML2A, SLC7A11,
TMEM60, CAMK2D, SPESP1, ACSL1, ALAD, SOAT1, RPL39, PGAP1, MLPH, RAB26, HPGD, STK32A, ZNF607, CENPP, FGFR2, IFITM10, CAPN7, KCNMA1, FZD1, FANCI, FMN1, ABHD13, PBX1, TMEM168, MEGF9,
TMT1A, NCR3LG1, ARRDC4, MT1E, DTD2, SYDE2, ANLN, PHTF2, LANCL1, NMRK1, PIK3R1, DUSP10, DPY19L4, SESN1, NANOS1, CNTRL, ABHD10, CCDC15, FGF1, MUC20, ZNF704, NRP1, VIPR1, ZBTB7C, CCDC6,
LOXL4, CENPA, BMP7, MAP7D2, NFIL3, PARD6G, SCOC, HSF2, MIER3, CPA4, PTAR1, TRMT1L, MAB21L1, CYP4F3, CLDN23, SERINC1, WDFY1, CTSH, ATRX, MPP7, PDK4, PDE5A, KLHL27, EPHB3, GPSM2,
FRAT1, ANKMY1, CBR1, EXTL2, SLK, BMP4, CCDC14, ELOVL4, MAOB, TLL2, HOOK1, EFCAB7, TRIM2, CCDC126, FRMD5, GULP1, CNTNAP3, EYA1, APBA1, ZNF395, CPD, ZNF639, YTHDC2, KPRP, SOX2,
PCYOX1, FHL2, ZNF566, SCP2, ENDOD1, SFRP1, TMEM50B, NR2F2, PLEKHA5, ZNF608, PMS1, CENPE, FAM171B, EIF4EBP2, NCKAP5, TMEM106B, WDHD1, REV3L, LYST, FAT4, SASH1, SPARC, FAM131B, ADCY1, KLHL13,
AEBP2, RAB15, SESN3, MCOLN3, ZNF180, CREBL2, GPR155, ATG9B, PUS10, ALDH3A2, PPDPF, SYTL5, NFIX, SP3, MTUS1, MXRA5, THBD, DIP2B, PADI3, MFAP3, LY6D, VGLL3, ADPRH, ADD3, HMMR,
GBP6, TCHHL1, ZNF718, UST, CAMK2N1, CXCL14, MT1X, SMAD5, RPL17, SYT8, SRGAP3, RMDN1, CLCA4, LCA5, GXYLT1, CCDC60, CHURC1, PINLYP, POT1, RGCC, GGCT, POU2AF1, RBM20, RPL9, ESPN,
PKD2, ARRB1, NPNT, SORL1, SLC26A2, FBLN2, MYLIP, NHLH2, TIAM2, SCD5, ATP7A, SMC2, EBAG9, MYLK, RNPC3, ZNF507, TMEM131, TLR3, FPGT, CEP55, LMO4, NUDT12, GALNT1, RNF128, AASDHPPT,
PRSS16, UFL1, POLE2, CENPF, CREG1, PTGR2, CAPS, MBNL2, DSG3, HSD17B3, VANGL2, LCLAT1, CITED2, PFKFB2, DLGAP5, SYNE1, CXXC5, DCK, BBOX1, GSR, MBNL3, FLRT3, DSC3, GCNT4, SMC3,
CREG2, HEG1, STON1, FAM161A, FAM181B, CEP152, SGMS2, DEPDC1B, RAB30, NREP, ERF, SLC9A9, CDK1, NR1D2, DNAJB4, GAMT, GHR, SCPEP1, PUM2, LPCAT3, CAV1, MANBA, TNKS2, VWA8, CASD1,
TCN1, MAF, PPM1H, PPP1R3C, WEE1, RRAGD, FAM43A, TOP2A, TBC1D15, SOX6, SCN2B, RHOBTB3, TENM3, TBC1D5, CETN3, PGRMC2, CD36, SEMA3E, PTPRS, PRKACB, TSC22D3, MUC16, GNPDA1, IRF2BPL, IL6R,
ZNF488, FRY, DZIP3, SLC35F5, SYT16, ALDH3A1, VTCN1, IMPA2, SULF2, GEN1, CD109, ARHGEF6, FOXO1, BLNK, FBXW7, DBP, SPTLC3, EGFL6, TGFB3, TSEN15, APOD, CCNB1, PSCA, CYBRD1, CCNA2,
SEMA6D, FKBP5, CLU, CDK19, TP53AIP1, CYB561D1, PLCE1, CEP68, STK17B, TP53INP1, CKAP2, ANK3, MN1, PLA2G4F, CMYA5, GOLGA8B, ZNF365, FAM111A, FRRS1, VSNL1
